Phenotype: hindbrain hypoplasia
Species: Mus musculus
Database: Mouse Genome Informatics, Mammalian Phenotype annotations of single-gene genotypes
Description: decrease in the number of normal cells in normal arrangement in the hindbrain, typically resulting in decreased size
Identifier: MP:0012264
Synonyms: hypoplastic hindbrain; hypoplastic rhombencephalon; rhombencephalon hypoplasia
Parent terms: is a decreased hindbrain size

Genes whose perturbation gives this phenotype (2):
- Erf (Ets2 repressor factor): Erf<tm1Gmav>/Erf<tm1Gmav> PMID:17502352
- Hsd17b7 (hydroxysteroid (17-beta) dehydrogenase 7): Hsd17b7<tm1Gibo>/Hsd17b7<tm1Gibo> PMID:18669642
